Structure: mc3V
Species: Caenorhabditis elegans
Database: Alliance of Genome Resources curated wild-type expression
Description: Pharyngeal marginal cell
Identifier: WBbt:0004293
Parent terms: is a mc3 precursor

Genes expressed here (2):
- glna-1 (glutaminase): (Nematoda Life Stage, in situ reporter) PMID:11997343
- ref-1 (Regulator of fusion ref-1): (Nematoda Life Stage, in situ reporter) PMID:18410731
